Phenotype: resistance to chemicals: decreased (doxorubicin) (part 2 of 3)
Species: Saccharomyces cerevisiae S288C
Database: Saccharomyces Genome Database phenotype annotations
Parent terms: is a resistance to chemicals: decreased

Genes whose perturbation gives this phenotype, continued:
- NAP1: reduction of function, systematic mutation set PMID:34663920
- RPS4A: null, homozygous diploid, systematic mutation set, no growth in the presence of 50 ug/ml doxorubicin; slight growth inhibition in the presence of 25 ug PMID:19503795
- SNF8: null, systematic mutation set, slightly sensitive; 2-10 fold decreased survival relative to wildtype PMID:18056469
- COQ6: null, heterozygous diploid, systematic mutation set PMID:24360837
- YLR358C: null, heterozygous diploid, systematic mutation set PMID:24360837
- VMA3: null, homozygous diploid, systematic mutation set, no growth in the presence of 25 ug/ml doxorubicin PMID:19503795; null, heterozygous diploid, systematic mutation set PMID:24360837
- PXP1: null, heterozygous diploid, systematic mutation set PMID:14718172
- YDR048C: null, homozygous diploid, systematic mutation set, slow growth in the presence of 50 ug/ml doxorubicin PMID:19503795
- HAL1 (Hal1p): null, heterozygous diploid, systematic mutation set PMID:14718172
- PRK1: null, classical genetics PMID:17178891
- THR4: null, homozygous diploid, competitive growth PMID:16738548; null, systematic mutation set, sensitive; 10-100 fold decreased survival relative to wildtype PMID:18056469; null, homozygous diploid, systematic mutation set, slow growth in the presence of 50 ug/ml doxorubicin PMID:19503795
- CTI6: null, homozygous diploid, systematic mutation set, no growth in the presence of 25 ug/ml doxorubicin PMID:19503795
- CLC1: null, homozygous diploid, systematic mutation set, no growth in the presence of 25 ug/ml doxorubicin PMID:19503795
- TRE1: null, heterozygous diploid, systematic mutation set PMID:14718172
- CIT3 (citrate (Si)-synthase CIT3): null, heterozygous diploid, systematic mutation set PMID:14718172
- BUD19: null, homozygous diploid, systematic mutation set, no growth in the presence of 50 ug/ml doxorubicin; slight growth inhibition in the presence of 25 ug PMID:19503795
- RPL14A: null, homozygous diploid, systematic mutation set, slow growth in the presence of 50 ug/ml doxorubicin PMID:19503795
- YMR304C-A: null, heterozygous diploid, systematic mutation set PMID:14718172
- CSE1: null, heterozygous diploid, systematic mutation set PMID:14718172
- PIR3: null, heterozygous diploid, systematic mutation set PMID:14718172
- THO2: null, homozygous diploid, systematic mutation set, no growth in the presence of 25 ug/ml doxorubicin PMID:19503795
- EGD2: null, homozygous diploid, competitive growth PMID:16738548; null, classical genetics PMID:19952507
- RTT109: null, systematic mutation set, slightly sensitive; 2-10 fold decreased survival relative to wildtype PMID:18056469; null, homozygous diploid, systematic mutation set, no growth in the presence of 50 ug/ml doxorubicin; partial growth inhibition in the presence of 25 u PMID:19503795
- VPH2: null, systematic mutation set, hypersensitive; 100-1000 fold decrease in survival relative to wildtype PMID:18056469; null, homozygous diploid, systematic mutation set, no growth in the presence of 50 ug/ml doxorubicin; partial growth inhibition in the presence of 25 u PMID:19503795
- MRH4: null, heterozygous diploid, systematic mutation set PMID:14718172
- YNL226W: null, heterozygous diploid, systematic mutation set PMID:14718172
- VMA8 (H(+)-transporting V1 sector ATPase subunit D): null, homozygous diploid, systematic mutation set, no growth in the presence of 25 ug/ml doxorubicin PMID:19503795
- NUP84: null, homozygous diploid, systematic mutation set, slow growth in the presence of 50 ug/ml doxorubicin PMID:19503795
- GIN4: null, homozygous diploid, systematic mutation set, slow growth in the presence of 50 ug/ml doxorubicin PMID:19503795
- DEF1: null, heterozygous diploid, systematic mutation set PMID:14718172
- BEM4: null, heterozygous diploid, systematic mutation set PMID:14718172; null, homozygous diploid, competitive growth PMID:16738548; null, systematic mutation set, sensitive; 10-100 fold decreased survival relative to wildtype PMID:18056469; 2 more
- OXR1: null, heterozygous diploid, systematic mutation set PMID:14718172
- CLN3: null, homozygous diploid, systematic mutation set, slow growth in the presence of 50 ug/ml doxorubicin PMID:19503795
- DGR2: null, homozygous diploid, systematic mutation set, slow growth in the presence of 50 ug/ml doxorubicin PMID:19503795
- YVH1: null, heterozygous diploid, systematic mutation set PMID:14718172; null, homozygous diploid, systematic mutation set, slow growth in the presence of 50 ug/ml doxorubicin PMID:19503795; null, heterozygous diploid, systematic mutation set PMID:24360837
- GUP1: null, homozygous diploid, systematic mutation set, no growth in the presence of 25 ug/ml doxorubicin PMID:19503795
- RTS1: null, homozygous diploid, systematic mutation set, no growth in the presence of 50 ug/ml doxorubicin; partial growth inhibition in the presence of 25 u PMID:19503795
- ERG10: null, heterozygous diploid, systematic mutation set PMID:14718172
- COX6: null, systematic mutation set, slightly sensitive; 2-10 fold decreased survival relative to wildtype PMID:18056469
- RPS23A: null, heterozygous diploid, systematic mutation set PMID:14718172
- VPS36: null, systematic mutation set, sensitive; 10-100 fold decreased survival relative to wildtype PMID:18056469
- MRE11: null, systematic mutation set, hypersensitive; 100-1000 fold decrease in survival relative to wildtype PMID:18056469
- PIH1: null, heterozygous diploid, systematic mutation set PMID:14718172
- APA1: null, heterozygous diploid, systematic mutation set PMID:14718172
- RPL21A: null, homozygous diploid, systematic mutation set, slow growth in the presence of 50 ug/ml doxorubicin PMID:19503795
- ANP1: null, heterozygous diploid, systematic mutation set PMID:14718172; null, homozygous diploid, systematic mutation set, no growth in the presence of 50 ug/ml doxorubicin; partial growth inhibition in the presence of 25 u PMID:19503795
- ARD1: null, homozygous diploid, systematic mutation set, slow growth in the presence of 50 ug/ml doxorubicin PMID:19503795
- PAT1: null, homozygous diploid, systematic mutation set, no growth in the presence of 25 ug/ml doxorubicin PMID:19503795
- ARG82: null, homozygous diploid, systematic mutation set, slow growth in the presence of 50 ug/ml doxorubicin PMID:19503795
- CAX4: null, homozygous diploid, systematic mutation set, slow growth in the presence of 50 ug/ml doxorubicin PMID:19503795
- RTT106: null, systematic mutation set, slightly sensitive; 2-10 fold decreased survival relative to wildtype PMID:18056469
- TCM62: null, homozygous diploid, systematic mutation set, no growth in the presence of 50 ug/ml doxorubicin; slight growth inhibition in the presence of 25 ug PMID:19503795
- TOP3: null, systematic mutation set, slightly sensitive; 2-10 fold decreased survival relative to wildtype PMID:18056469; null, homozygous diploid, systematic mutation set, no growth in the presence of 50 ug/ml doxorubicin; partial growth inhibition in the presence of 25 u PMID:19503795
- RKM2: null, heterozygous diploid, systematic mutation set PMID:14718172
- IAT4: null, heterozygous diploid, systematic mutation set PMID:14718172
- VPS5 (sorting nexin 1): null, homozygous diploid, competitive growth PMID:16738548
- HSC82: null, heterozygous diploid, systematic mutation set PMID:14718172
- FTR1: null, homozygous diploid, systematic mutation set, slow growth in the presence of 50 ug/ml doxorubicin PMID:19503795
- PET18: null, heterozygous diploid, systematic mutation set PMID:14718172
- MDM20: null, homozygous diploid, systematic mutation set, no growth in the presence of 25 ug/ml doxorubicin PMID:19503795
- EPT1: null, heterozygous diploid, systematic mutation set PMID:14718172
- RKM4: null, heterozygous diploid, systematic mutation set PMID:24360837
- VMA10: null, homozygous diploid, systematic mutation set, no growth in the presence of 50 ug/ml doxorubicin; partial growth inhibition in the presence of 25 u PMID:19503795
- SIN4: null, homozygous diploid, systematic mutation set, no growth in the presence of 50 ug/ml doxorubicin; partial growth inhibition in the presence of 25 u PMID:19503795
- ADK1: null, systematic mutation set, slightly sensitive; 2-10 fold decreased survival relative to wildtype PMID:18056469; null, homozygous diploid, systematic mutation set, no growth in the presence of 25 ug/ml doxorubicin PMID:19503795
- BUD23: null, homozygous diploid, systematic mutation set, no growth in the presence of 25 ug/ml doxorubicin PMID:19503795
- TGS1: null, heterozygous diploid, systematic mutation set PMID:14718172
- YPL205C: null, systematic mutation set, slightly sensitive; 2-10 fold decreased survival relative to wildtype PMID:18056469; null, homozygous diploid, systematic mutation set, no growth in the presence of 25 ug/ml doxorubicin PMID:19503795
- MRX11: null, heterozygous diploid, systematic mutation set PMID:14718172
- SNC2: null, heterozygous diploid, systematic mutation set PMID:14718172
- YAF9: null, homozygous diploid, systematic mutation set, no growth in the presence of 50 ug/ml doxorubicin; partial growth inhibition in the presence of 25 u PMID:19503795
- RPL12A: null, homozygous diploid, systematic mutation set, no growth in the presence of 50 ug/ml doxorubicin; partial growth inhibition in the presence of 25 u PMID:19503795; null, homozygous diploid, systematic mutation set PMID:24360837
- IDH1: null, heterozygous diploid, systematic mutation set PMID:24360837
- MSA2: null, heterozygous diploid, systematic mutation set PMID:14718172
- VPS71: null, homozygous diploid, systematic mutation set, slow growth in the presence of 50 ug/ml doxorubicin PMID:19503795
- IBD2: null, heterozygous diploid, systematic mutation set PMID:14718172
- SRB5 (Srb5p): null, homozygous diploid, systematic mutation set, slow growth in the presence of 50 ug/ml doxorubicin PMID:19503795
- YPR123C: null, homozygous diploid, systematic mutation set, slow growth in the presence of 50 ug/ml doxorubicin PMID:19503795
- SET2: null, homozygous diploid, systematic mutation set, slow growth in the presence of 50 ug/ml doxorubicin PMID:19503795
- ARP8: null, heterozygous diploid, systematic mutation set PMID:14718172; null, systematic mutation set, sensitive; 10-100 fold decreased survival relative to wildtype PMID:18056469
- ALG9: null, heterozygous diploid, systematic mutation set PMID:14718172
- SRP68: null, heterozygous diploid, systematic mutation set PMID:14718172
- BUD22: null, systematic mutation set, slightly sensitive; 2-10 fold decreased survival relative to wildtype PMID:18056469; null, homozygous diploid, systematic mutation set, no growth in the presence of 50 ug/ml doxorubicin; partial growth inhibition in the presence of 25 u PMID:19503795
- GET2: null, homozygous diploid, competitive growth PMID:16738548
- IFA38: null, heterozygous diploid, systematic mutation set PMID:24360837
- RAV2: null, homozygous diploid, competitive growth PMID:16738548; null, homozygous diploid, systematic mutation set, slow growth in the presence of 50 ug/ml doxorubicin PMID:19503795
- AXL1: null, heterozygous diploid, systematic mutation set PMID:14718172
- VPS64 (Vps64p): null, homozygous diploid, systematic mutation set, no growth in the presence of 25 ug/ml doxorubicin PMID:19503795
- YGL088W: null, homozygous diploid, systematic mutation set, slow growth in the presence of 50 ug/ml doxorubicin PMID:19503795
- DCC1: null, homozygous diploid, systematic mutation set, slow growth in the presence of 50 ug/ml doxorubicin PMID:19503795
- PUS2: null, heterozygous diploid, systematic mutation set PMID:14718172
- VPS65: null, heterozygous diploid, systematic mutation set PMID:24360837
- SWC5: null, homozygous diploid, systematic mutation set, slow growth in the presence of 50 ug/ml doxorubicin PMID:19503795
- SLX8: null, homozygous diploid, systematic mutation set, no growth in the presence of 25 ug/ml doxorubicin PMID:19503795
- SPT7: null, homozygous diploid, systematic mutation set, no growth in the presence of 50 ug/ml doxorubicin; partial growth inhibition in the presence of 25 u PMID:19503795
- ALD4 (aldehyde dehydrogenase (NADP(+)) ALD4): null, heterozygous diploid, systematic mutation set PMID:14718172
- PIB2: null, homozygous diploid, systematic mutation set, slow growth in the presence of 50 ug/ml doxorubicin PMID:19503795
- GTT2: null, heterozygous diploid, systematic mutation set PMID:14718172
- RML2: null, homozygous diploid, systematic mutation set, slow growth in the presence of 50 ug/ml doxorubicin PMID:19503795
- TMA23: null, heterozygous diploid, systematic mutation set PMID:14718172; null, homozygous diploid, systematic mutation set, slow growth in the presence of 50 ug/ml doxorubicin PMID:19503795
- SWI3: null, systematic mutation set, hypersensitive; 100-1000 fold decrease in survival relative to wildtype PMID:18056469; null, homozygous diploid, systematic mutation set, no growth in the presence of 25 ug/ml doxorubicin PMID:19503795; reduction of function, systematic mutation set PMID:34663920
- HFI1: null, systematic mutation set, hypersensitive; 100-1000 fold decrease in survival relative to wildtype PMID:18056469; null, homozygous diploid, systematic mutation set, no growth in the presence of 25 ug/ml doxorubicin PMID:19503795
- ARV1: null, heterozygous diploid, systematic mutation set PMID:14718172
- YJL120W: null, homozygous diploid, systematic mutation set, slow growth in the presence of 50 ug/ml doxorubicin PMID:19503795
- RPL34B (60S ribosomal protein eL34 RPL34B): null, homozygous diploid, competitive growth PMID:16738548; null, homozygous diploid, systematic mutation set, slow growth in the presence of 50 ug/ml doxorubicin PMID:19503795
- RPS11B: null, homozygous diploid, systematic mutation set, no growth in the presence of 50 ug/ml doxorubicin; slight growth inhibition in the presence of 25 ug PMID:19503795
- MSR1: null, homozygous diploid, systematic mutation set, slow growth in the presence of 50 ug/ml doxorubicin PMID:19503795
- PML39: null, homozygous diploid, competitive growth PMID:16738548
- HSH155: null, heterozygous diploid, systematic mutation set PMID:14718172
- TIF4631: null, homozygous diploid, systematic mutation set, slow growth in the presence of 50 ug/ml doxorubicin PMID:19503795
- FYV5: null, homozygous diploid, systematic mutation set, no growth in the presence of 50 ug/ml doxorubicin; partial growth inhibition in the presence of 25 u PMID:19503795
- FUN12: null, homozygous diploid, systematic mutation set, no growth in the presence of 50 ug/ml doxorubicin; partial growth inhibition in the presence of 25 u PMID:19503795
- DOA4: null, heterozygous diploid, systematic mutation set PMID:14718172; null, homozygous diploid, systematic mutation set, no growth in the presence of 50 ug/ml doxorubicin; partial growth inhibition in the presence of 25 u PMID:19503795
- PYC2: null, heterozygous diploid, systematic mutation set PMID:14718172
- VPS74: reduction of function, systematic mutation set PMID:34663920
- SLS1: null, homozygous diploid, systematic mutation set, slow growth in the presence of 50 ug/ml doxorubicin PMID:19503795
- LSM6 (U4/U6-U5 snRNP complex subunit LSM6): null, heterozygous diploid, systematic mutation set PMID:14718172; null, homozygous diploid, systematic mutation set, slow growth in the presence of 50 ug/ml doxorubicin PMID:19503795
- TRK1: null, homozygous diploid, competitive growth PMID:16738548; null, homozygous diploid, systematic mutation set, no growth in the presence of 50 ug/ml doxorubicin; partial growth inhibition in the presence of 25 u PMID:19503795; null, homozygous diploid, systematic mutation set PMID:24360837
- VMA13: null, homozygous diploid, systematic mutation set, no growth in the presence of 25 ug/ml doxorubicin PMID:19503795
- DIA2: null, heterozygous diploid, systematic mutation set PMID:14718172; null, homozygous diploid, systematic mutation set, slow growth in the presence of 50 ug/ml doxorubicin PMID:19503795
- HTZ1: null, systematic mutation set, slightly sensitive; 2-10 fold decreased survival relative to wildtype PMID:18056469; null, homozygous diploid, systematic mutation set, no growth in the presence of 25 ug/ml doxorubicin PMID:19503795
- EGD1: null, homozygous diploid, competitive growth PMID:16738548; null, homozygous diploid, systematic mutation set, no growth in the presence of 25 ug/ml doxorubicin PMID:19503795; null, classical genetics PMID:19952507
- BUD25: null, homozygous diploid, systematic mutation set, no growth in the presence of 25 ug/ml doxorubicin PMID:19503795
- PSK2: null, homozygous diploid, systematic mutation set, no growth in the presence of 25 ug/ml doxorubicin PMID:19503795
- YMR193C-A: null, heterozygous diploid, systematic mutation set PMID:14718172
- HOM6: null, homozygous diploid, competitive growth PMID:16738548; null, systematic mutation set, hypersensitive; 100-1000 fold decrease in survival relative to wildtype PMID:18056469
- VMA7: null, homozygous diploid, systematic mutation set, no growth in the presence of 25 ug/ml doxorubicin PMID:19503795; null, heterozygous diploid, systematic mutation set PMID:24360837
- ASF1 (nucleosome assembly factor ASF1): null, systematic mutation set, slightly sensitive; 2-10 fold decreased survival relative to wildtype PMID:18056469; null, homozygous diploid, systematic mutation set, no growth in the presence of 50 ug/ml doxorubicin; partial growth inhibition in the presence of 25 u PMID:19503795; null, homozygous diploid, systematic mutation set PMID:24360837
- RAD51 (recombinase RAD51): null, systematic mutation set, hypersensitive; 100-1000 fold decrease in survival relative to wildtype PMID:18056469; null, homozygous diploid, systematic mutation set, no growth in the presence of 50 ug/ml doxorubicin; partial growth inhibition in the presence of 25 u PMID:19503795; null, heterozygous diploid, systematic mutation set PMID:24360837
- UBP3: null, homozygous diploid, competitive growth PMID:16738548; null, homozygous diploid, systematic mutation set, slow growth in the presence of 50 ug/ml doxorubicin PMID:19503795
- YPT11: null, heterozygous diploid, systematic mutation set PMID:14718172
- NUP145: null, heterozygous diploid, systematic mutation set PMID:14718172
- GAS1: null, systematic mutation set, slightly sensitive; 2-10 fold decreased survival relative to wildtype PMID:18056469; null, homozygous diploid, systematic mutation set, no growth in the presence of 50 ug/ml doxorubicin; partial growth inhibition in the presence of 25 u PMID:19503795
- MDL1: null, heterozygous diploid, systematic mutation set PMID:14718172
- XRS2: null, systematic mutation set, hypersensitive; 100-1000 fold decrease in survival relative to wildtype PMID:18056469; null, homozygous diploid, systematic mutation set, no growth in the presence of 25 ug/ml doxorubicin PMID:19503795; null, homozygous diploid, systematic mutation set PMID:24360837
- RPA43: reduction of function, systematic mutation set PMID:34663920
- KRE6: null, homozygous diploid, systematic mutation set, no growth in the presence of 25 ug/ml doxorubicin PMID:19503795
- HAL5: null, homozygous diploid, competitive growth PMID:16738548; null, homozygous diploid, systematic mutation set, no growth in the presence of 50 ug/ml doxorubicin; partial growth inhibition in the presence of 25 u PMID:19503795
- CCS1 (copper chaperone CCS1): null, homozygous diploid, competitive growth PMID:16738548; null, systematic mutation set, slightly sensitive; 2-10 fold decreased survival relative to wildtype PMID:18056469
- RSA1 (Rsa1p): null, homozygous diploid, systematic mutation set, no growth in the presence of 25 ug/ml doxorubicin PMID:19503795
- TOD6: null, heterozygous diploid, systematic mutation set PMID:14718172
- VMA21: null, systematic mutation set, hypersensitive; 100-1000 fold decrease in survival relative to wildtype PMID:18056469
- RPE1 (ribulose-phosphate 3-epimerase RPE1): null, homozygous diploid, systematic mutation set, slow growth in the presence of 50 ug/ml doxorubicin PMID:19503795
- RAD50: null, systematic mutation set, hypersensitive; 100-1000 fold decrease in survival relative to wildtype PMID:18056469; null, homozygous diploid, systematic mutation set, no growth in the presence of 50 ug/ml doxorubicin; partial growth inhibition in the presence of 25 u PMID:19503795; null, homozygous diploid, systematic mutation set PMID:24360837
- CHS1: null, heterozygous diploid, systematic mutation set PMID:14718172
- YOR131C: null, heterozygous diploid, systematic mutation set PMID:24360837
- DAP2: null, heterozygous diploid, systematic mutation set PMID:14718172
- SER2: null, homozygous diploid, competitive growth PMID:16738548; null, systematic mutation set, sensitive; 10-100 fold decreased survival relative to wildtype PMID:18056469; null, homozygous diploid, systematic mutation set, no growth in the presence of 50 ug/ml doxorubicin; slight growth inhibition in the presence of 25 ug PMID:19503795
- PRM3: null, heterozygous diploid, systematic mutation set PMID:14718172
- ACE2: null, homozygous diploid, competitive growth PMID:16738548
- STV1: null, homozygous diploid, systematic mutation set, slow growth in the presence of 50 ug/ml doxorubicin PMID:19503795
- RBD2: null, heterozygous diploid, systematic mutation set PMID:14718172
- SAT4: null, homozygous diploid, competitive growth PMID:16738548; null, homozygous diploid, systematic mutation set, no growth in the presence of 50 ug/ml doxorubicin; partial growth inhibition in the presence of 25 u PMID:19503795; reduction of function, systematic mutation set PMID:34663920
- RPP1A: null, systematic mutation set, slightly sensitive; 2-10 fold decreased survival relative to wildtype PMID:18056469; null, homozygous diploid, systematic mutation set, no growth in the presence of 50 ug/ml doxorubicin; partial growth inhibition in the presence of 25 u PMID:19503795
- SLX5: null, homozygous diploid, systematic mutation set, no growth in the presence of 50 ug/ml doxorubicin; partial growth inhibition in the presence of 25 u PMID:19503795
- NNR1: null, heterozygous diploid, systematic mutation set PMID:14718172
- SNF6: null, homozygous diploid, systematic mutation set, no growth in the presence of 50 ug/ml doxorubicin; partial growth inhibition in the presence of 25 u PMID:19503795
- UBC11: null, heterozygous diploid, systematic mutation set PMID:14718172
- MRPL37: null, systematic mutation set, sensitive; 10-100 fold decreased survival relative to wildtype PMID:18056469
- NOT5: null, homozygous diploid, systematic mutation set, no growth in the presence of 25 ug/ml doxorubicin PMID:19503795
- HPR1: null, homozygous diploid, systematic mutation set, no growth in the presence of 25 ug/ml doxorubicin PMID:19503795
- YDR008C: null, homozygous diploid, competitive growth PMID:16738548
- RRT14 (Rrt14p): reduction of function, systematic mutation set PMID:34663920
- SPT4: null, homozygous diploid, systematic mutation set, slow growth in the presence of 50 ug/ml doxorubicin PMID:19503795
- SHE10: null, heterozygous diploid, systematic mutation set PMID:14718172
- APC9: null, heterozygous diploid, systematic mutation set PMID:14718172
- CPR5: null, heterozygous diploid, systematic mutation set PMID:14718172
- ULS1: null, homozygous diploid, systematic mutation set, no growth in the presence of 25 ug/ml doxorubicin PMID:19503795
- RPS9B: null, systematic mutation set, slightly sensitive; 2-10 fold decreased survival relative to wildtype PMID:18056469
- VMA2: null, homozygous diploid, systematic mutation set, no growth in the presence of 50 ug/ml doxorubicin; partial growth inhibition in the presence of 25 u PMID:19503795; reduction of function, systematic mutation set PMID:34663920
- IDH2 (isocitrate dehydrogenase (NAD(+)) IDH2): null, homozygous diploid, systematic mutation set, slow growth in the presence of 50 ug/ml doxorubicin PMID:19503795
- IES6: null, heterozygous diploid, systematic mutation set PMID:14718172; null, homozygous diploid, systematic mutation set, no growth in the presence of 50 ug/ml doxorubicin; partial growth inhibition in the presence of 25 u PMID:19503795
- YIP4: null, heterozygous diploid, systematic mutation set PMID:14718172
- MNN2: null, homozygous diploid, systematic mutation set, slow growth in the presence of 50 ug/ml doxorubicin PMID:19503795
- YJL169W: null, homozygous diploid, systematic mutation set, slow growth in the presence of 50 ug/ml doxorubicin PMID:19503795
- RRN10 (Rrn10p): null, homozygous diploid, systematic mutation set, no growth in the presence of 25 ug/ml doxorubicin PMID:19503795
- YDR417C: null, homozygous diploid, systematic mutation set, slow growth in the presence of 50 ug/ml doxorubicin PMID:19503795
- ROX3 (Rox3p): null, homozygous diploid, systematic mutation set, no growth in the presence of 50 ug/ml doxorubicin; partial growth inhibition in the presence of 25 u PMID:19503795
- CKB1: null, homozygous diploid, systematic mutation set, no growth in the presence of 50 ug/ml doxorubicin; partial growth inhibition in the presence of 25 u PMID:19503795
- VMA5 (H(+)-transporting V1 sector ATPase subunit C): null, homozygous diploid, systematic mutation set, no growth in the presence of 50 ug/ml doxorubicin; partial growth inhibition in the presence of 25 u PMID:19503795
- YPL251W: null, heterozygous diploid, systematic mutation set PMID:14718172; null, heterozygous diploid, systematic mutation set PMID:24360837
- HEM14: null, homozygous diploid, systematic mutation set, no growth in the presence of 25 ug/ml doxorubicin PMID:19503795
- SAC7: null, homozygous diploid, competitive growth PMID:16738548; null, systematic mutation set, hypersensitive; 100-1000 fold decrease in survival relative to wildtype PMID:18056469; null, homozygous diploid, systematic mutation set, no growth in the presence of 25 ug/ml doxorubicin PMID:19503795
- RPC82: reduction of function, systematic mutation set PMID:34663920
- CKB2 (casein kinase 2 regulatory subunit CKB2): null, homozygous diploid, systematic mutation set, no growth in the presence of 50 ug/ml doxorubicin; slight growth inhibition in the presence of 25 ug PMID:19503795
- NSR1: null, homozygous diploid, systematic mutation set, no growth in the presence of 50 ug/ml doxorubicin; partial growth inhibition in the presence of 25 u PMID:19503795
- TAT1: null, systematic mutation set, slightly sensitive; 2-10 fold decreased survival relative to wildtype PMID:18056469; null, homozygous diploid, systematic mutation set, no growth in the presence of 25 ug/ml doxorubicin PMID:19503795
- DYN3: null, heterozygous diploid, systematic mutation set PMID:14718172
- YOR263C: null, homozygous diploid, systematic mutation set, slow growth in the presence of 50 ug/ml doxorubicin PMID:19503795
- NFG1: null, heterozygous diploid, systematic mutation set PMID:14718172
- TCO89: null, systematic mutation set, slightly sensitive; 2-10 fold decreased survival relative to wildtype PMID:18056469; null, homozygous diploid, systematic mutation set, no growth in the presence of 25 ug/ml doxorubicin PMID:19503795
- POR1: null, homozygous diploid, systematic mutation set, slow growth in the presence of 50 ug/ml doxorubicin PMID:19503795
- YOL050C: null, homozygous diploid, competitive growth PMID:16738548; null, homozygous diploid, systematic mutation set, no growth in the presence of 25 ug/ml doxorubicin PMID:19503795
- YML009C-A: null, homozygous diploid, systematic mutation set, no growth in the presence of 50 ug/ml doxorubicin; partial growth inhibition in the presence of 25 u PMID:19503795
- RTG1 (Rtg1p): null, homozygous diploid, systematic mutation set, no growth in the presence of 25 ug/ml doxorubicin PMID:19503795
- SMP3: null, heterozygous diploid, systematic mutation set PMID:14718172
- TSR3: null, heterozygous diploid, systematic mutation set PMID:14718172
- YEL025C: null, heterozygous diploid, systematic mutation set PMID:14718172
- VAM10: null, homozygous diploid, competitive growth PMID:16738548
- RTT101: null, homozygous diploid, systematic mutation set, slow growth in the presence of 50 ug/ml doxorubicin PMID:19503795; null, homozygous diploid, systematic mutation set PMID:24360837
- SEC10: null, heterozygous diploid, systematic mutation set PMID:14718172
- MRPL33: null, heterozygous diploid, systematic mutation set PMID:14718172
- CBC2: null, homozygous diploid, systematic mutation set, no growth in the presence of 25 ug/ml doxorubicin PMID:19503795
- MTC2: null, homozygous diploid, competitive growth PMID:16738548; null, systematic mutation set, slightly sensitive; 2-10 fold decreased survival relative to wildtype PMID:18056469
- APQ13: null, homozygous diploid, systematic mutation set, slow growth in the presence of 50 ug/ml doxorubicin PMID:19503795
- NPL3: null, homozygous diploid, systematic mutation set, no growth in the presence of 50 ug/ml doxorubicin; partial growth inhibition in the presence of 25 u PMID:19503795
- YLR108C: null, heterozygous diploid, systematic mutation set PMID:14718172
- URA5: null, homozygous diploid, competitive growth PMID:16738548; null, homozygous diploid, systematic mutation set, slow growth in the presence of 50 ug/ml doxorubicin PMID:19503795
- PHO4: null, systematic mutation set, slightly sensitive; 2-10 fold decreased survival relative to wildtype PMID:18056469
- PRX1: null, heterozygous diploid, systematic mutation set PMID:14718172
- MTC6: null, systematic mutation set, slightly sensitive; 2-10 fold decreased survival relative to wildtype PMID:18056469
- GRE1: null, heterozygous diploid, systematic mutation set PMID:14718172
- YKL118W: null, homozygous diploid, systematic mutation set, no growth in the presence of 50 ug/ml doxorubicin; partial growth inhibition in the presence of 25 u PMID:19503795
- REX2 (Rex2p): null, heterozygous diploid, systematic mutation set PMID:14718172
- NFI1: null, homozygous diploid, systematic mutation set, no growth in the presence of 25 ug/ml doxorubicin PMID:19503795
- VAM7: null, homozygous diploid, competitive growth PMID:16738548
